CTBP2 (C-terminal binding protein 2) (part 1 of 3)
Homo sapiens, TFLink, small- and large-scale evidence

Targets (8214):
AAAS, AACS, AAMDC, AANAT, AAR2, AARS1, AARS2, AASS, AATF, ABCA1, ABCA2, ABCA3, ABCA5, ABCB10, ABCB9, ABCC5, ABCC8, ABCC9, ABCD1, ABCD3, ABCD4, ABHD12, ABHD12B, ABHD13, ABHD14A-ACY1,
ABHD14B, ABHD15, ABHD17B, ABHD17C, ABHD3, ABI2, ABITRAM, ABL1, ABL2, ABLIM2, ABLIM3, ABR, ABRACL, ABRAXAS2, ABT1, ABTB3, ACAA2, ACACA, ACAD8, ACAD9, ACADL, ACADM, ACADSB, ACADVL, ACAN,
ACBD3, ACBD4, ACBD5, ACBD6, ACBD7, ACCS, ACER1, ACER2, ACER3, ACHE, ACIN1, ACLY, ACOT13, ACOT7, ACOX1, ACOX3, ACOXL, ACP1, ACP6, ACSF3, ACSL3, ACSL4, ACSM1, ACSS3, ACTA1,
ACTB, ACTN1, ACTN2, ACTN3, ACTN4, ACTR10, ACTR1A, ACTR2, ACTR3, ACTR3B, ACTRT3, ACVR1, ACVR1B, ACVR1C, ACVR2A, ACVR2B, ACY1, ACY3, ACYP2, ADAM15, ADAM17, ADAM19, ADAM22, ADAM23, ADAM28,
ADAM29, ADAM8, ADAMTS1, ADAMTS10, ADAMTS12, ADAMTS14, ADAMTS15, ADAMTS16, ADAMTS18, ADAMTS19, ADAMTS2, ADAMTS20, ADAMTS3, ADAMTS5, ADAMTS9, ADAMTSL2, ADAMTSL5, ADAP1, ADAP2, ADAR, ADARB1, ADARB2, ADAT1, ADAT2, ADAT3,
ADCK1, ADCY10, ADCY2, ADCY4, ADCY6, ADCY8, ADCYAP1, ADCYAP1R1, ADD1, ADD2, ADGRA2, ADGRA3, ADGRB3, ADGRF4, ADGRG1, ADGRG6, ADGRL1, ADGRL3, ADGRL4, ADGRV1, ADHFE1, ADIPOQ, ADIRF, ADISSP, ADK,
ADM, ADNP, ADO, ADORA2B, ADORA3, ADPRM, ADRA1A, ADRA1D, ADRA2A, ADRA2B, ADRB1, ADSS1, AEBP1, AFAP1, AFAP1L1, AFAP1L2, AFDN, AFF1, AFF3, AFF4, AFG1L, AFG2A, AFMID, AFTPH, AGA,
AGAP1, AGAP2, AGAP3, AGBL5, AGFG2, AGGF1, AGK, AGMAT, AGO2, AGO3, AGPAT2, AGPAT3, AGPAT4, AGPS, AGR2, AGRN, AGTPBP1, AHCTF1, AHCYL2, AHI1, AHNAK, AHSA1, AHSA2P, AIFM2, AIG1,
AJAP1, AJUBA, AK2, AK3, AK4, AK5, AK6, AK9, AKAP1, AKAP10, AKAP11, AKAP13, AKAP5, AKAP7, AKAP8, AKAP9, AKIRIN1, AKNAD1, AKR1B1, AKR1B15, AKR1D1, AKR7A2, AKT1, AKT3, ALAD,
ALAS1, ALCAM, ALDH18A1, ALDH1A3, ALDH1L1, ALDH3A1, ALDH3A2, ALDH3B1, ALDH3B2, ALDOA, ALDOC, ALG10B, ALG11, ALG13, ALG6, ALKAL1, ALKAL2, ALKBH2, ALKBH3, ALKBH6, ALOX12B, ALOXE3, ALPK1, ALX1, ALX3,
ALX4, AMACR, AMBRA1, AMD1, AMDHD1, AMER1, AMER3, AMFR, AMIGO1, AMIGO2, AMIGO3, AMN, AMN1, AMOT, AMOTL1, AMOTL2, AMPD3, AMPH, AMT, AMZ1, AMZ2, ANAPC16, ANAPC2, ANAPC4, ANAPC5,
ANG, ANGEL1, ANGPTL2, ANGPTL4, ANK1, ANK2, ANK3, ANKAR, ANKFY1, ANKH, ANKK1, ANKLE2, ANKRD1, ANKRD10, ANKRD12, ANKRD13A, ANKRD13B, ANKRD13C, ANKRD13C-DT, ANKRD17, ANKRD18A, ANKRD2, ANKRD28, ANKRD29, ANKRD31,
ANKRD33B, ANKRD37, ANKRD40, ANKRD46, ANKRD49, ANKRD50, ANKRD52, ANKRD53, ANKRD6, ANKRD63, ANKRD65, ANKS1B, ANKS6, ANKUB1, ANKZF1, ANO1, ANO10, ANO2, ANO4, ANO5, ANO6, ANO8, ANP32A, ANP32B, ANTKMT,
ANTXR2, ANTXRL, ANXA11, ANXA2, ANXA2R, ANXA4, ANXA5, ANXA6, ANXA9, AOPEP, AOX1, AP1M2, AP1S1, AP1S2, AP1S3, AP2A1, AP2A2, AP3B1, AP3M2, AP3S1, AP3S2, AP4B1, AP4E1, AP4M1, AP5B1,
AP5M1, AP5S1, AP5Z1, APAF1, APBA1, APBA3, APBB1, APBB1IP, APBB2, APC2, APCDD1, APEH, APEX1, API5, APLF, APLN, APLP1, APLP2, APMAP, APOA2, APOB, APOL2, APOLD1, APOO, APPL1,
APPL2, APTX, AQP3, AQP4, AQP5, AQR, AR, ARAP1, ARAP2, ARB2A, ARC, AREG, ARF3, ARF5, ARF6, ARFGAP1, ARFGEF1, ARFGEF2, ARFGEF3, ARFIP1, ARFRP1, ARG2, ARGLU1, ARHGAP10, ARHGAP12,
ARHGAP21, ARHGAP22, ARHGAP24, ARHGAP26, ARHGAP28, ARHGAP31, ARHGAP32, ARHGAP33, ARHGAP36, ARHGAP4, ARHGAP40, ARHGAP42, ARHGAP44, ARHGAP5, ARHGAP6, ARHGDIA, ARHGEF1, ARHGEF10, ARHGEF11, ARHGEF12, ARHGEF16, ARHGEF17, ARHGEF19, ARHGEF2, ARHGEF25,
ARHGEF3, ARHGEF37, ARHGEF4, ARHGEF40, ARHGEF7, ARID1A, ARID1B, ARID2, ARID3A, ARID4A, ARID4B, ARID5B, ARIH1, ARIH2, ARK2N, ARL1, ARL10, ARL14EP, ARL15, ARL2, ARL2-SNX15, ARL2BP, ARL3, ARL4A, ARL4C,
ARL5B, ARL6IP1, ARL6IP4, ARL6IP6, ARL8A, ARMC10, ARMC2, ARMC3, ARMC7, ARMCX5, ARMH3, ARMH4, ARNT, ARNT2, ARPC1A, ARPC2, ARPC3, ARPC4, ARPC4-TTLL3, ARPC5, ARPC5L, ARRB1, ARRDC1, ARRDC3, ARSD,
ARSG, ARSJ, ARSK, ART4, ART5, ARV1, ARX, ASAH1, ASAP1, ASAP2, ASB1, ASB15, ASB3, ASB6, ASB7, ASB8, ASCC2, ASCC3, ASCL1, ASF1A, ASF1B, ASH1L, ASIC1, ASIC2, ASIC3,
ASMTL, ASNS, ASPH, ASPHD1, ASPNAT, ASPSCR1, ASS1, ASTL, ASTN1, ASTN2, ASXL1, ASXL2, ASXL3, ATAD2, ATAD2B, ATAT1, ATF1, ATF2, ATF3, ATF6, ATF7IP2, ATG10, ATG101, ATG12, ATG16L2,
ATG2B, ATG4A, ATG4B, ATG5, ATG9A, ATG9B, ATL2, ATL3, ATMIN, ATN1, ATOH1, ATOH7, ATOSA, ATP10D, ATP11A, ATP12A, ATP13A2, ATP13A4, ATP1A1, ATP1A2, ATP1A3, ATP1B1, ATP1B3, ATP23, ATP2A2,
ATP2A3, ATP2B1, ATP2B3, ATP5F1B, ATP5F1C, ATP5F1D, ATP5F1E, ATP5MK, ATP5PF, ATP6AP1L, ATP6V0A4, ATP6V1A, ATP6V1B2, ATP6V1C1, ATP6V1C2, ATP6V1E1, ATP6V1E2, ATP6V1G2, ATP6V1G2-DDX39B, ATP7B, ATP8A1, ATP8A2, ATP8B1, ATP8B2, ATP8B3,
ATP9B, ATPAF2, ATPSCKMT, ATR, ATRIP, ATRN, ATRNL1, ATXN1, ATXN1L, ATXN2, ATXN2L, ATXN7, ATXN7L1, ATXN7L2, ATXN7L3B, AUNIP, AUP1, AURKA, AUTS2, AVEN, AVL9, AVPI1, AVPR1A, AVPR1B, AXIN2,
AXL, AZI2, AZIN2, B2M, B3GALNT1, B3GALNT2, B3GALT4, B3GAT2, B3GAT3, B3GLCT, B3GNT2, B3GNT3, B3GNT4, B3GNT5, B3GNT7, B3GNT9, B4GALNT1, B4GALT6, B4GALT7, B4GAT1, B9D1, BACE1, BACH2, BAD, BAG2,
BAG3, BAG6, BAHCC1, BAHD1, BAIAP3, BAMBI, BANF1, BANK1, BANP, BARHL1, BARHL2, BARX1, BARX2, BATF, BATF3, BAZ1B, BAZ2A, BAZ2B, BBOF1, BBS10, BBS4, BBS5, BCAM, BCAP31, BCAR1,
BCAR3, BCAS1, BCAS2, BCAS3, BCAS4, BCAT2, BCKDHB, BCKDK, BCL11A, BCL11B, BCL2L11, BCL2L12, BCL2L2, BCL3, BCL6, BCL7C, BCL9, BCL9L, BCLAF1, BCOR, BCORL1, BCR, BDKRB1, BDNF, BEGAIN,
BEND3, BEND5, BEND6, BEST2, BET1L, BEX1, BFSP1, BHLHA9, BHLHE22, BHLHE23, BHLHE40, BHLHE41, BHMT, BICC1, BICD1, BICD2, BICDL1, BICRA, BICRAL, BIN1, BIRC2, BIRC3, BIRC5, BIRC6, BIRC7,
BIVM, BIVM-ERCC5, BKGD, BLOC1S1, BLOC1S6, BLTP1, BLTP2, BLTP3A, BLVRA, BMAL2, BMERB1, BMF, BMI1, BMP1, BMP2, BMP2K, BMP3, BMP4, BMP6, BMP7, BMP8A, BMP8B, BMPER, BMPR1A, BMPR1B,
BMPR2, BNC1, BNC2, BNIP1, BNIP3, BNIP3L, BNIPL, BOC, BOD1L1, BOK, BOLA1, BOLA3, BORA, BORCS5, BORCS8, BPGM, BPNT2, BPTF, BRCA1, BRCA2, BRD10, BRD2, BRD9, BRF2, BRI3,
BRINP1, BRINP2, BRINP3, BRIP1, BRIX1, BRK1, BRMS1, BRPF1, BRSK2, BRWD1, BSCL2, BSG, BSPRY, BST2, BSX, BTAF1, BTBD1, BTBD10, BTBD17, BTBD3, BTBD6, BTBD7, BTBD9, BTF3, BTG1,
BTG3, BTG4, BTK, BTN3A3, BTNL9, BUB3, BYSL, BZW2, C10orf105, C10orf143, C10orf53, C10orf55, C10orf67, C11orf24, C11orf52, C11orf68, C11orf71, C11orf96, C11orf97, C11orf98, C12orf42, C12orf56, C14orf39, C14orf93, C15orf61,
C16orf89, C17orf100, C17orf67, C17orf75, C18orf32, C18orf54, C19orf25, C19orf44, C19orf47, C19orf48P, C19orf73, C1orf116, C1orf122, C1orf159, C1orf162, C1orf185, C1orf21, C1orf210, C1orf216, C1orf232, C1orf50, C1orf52, C1orf53, C1orf74, C1orf87,
C1orf94, C1QL1, C1QL2, C1QL4, C1QTNF6, C1QTNF9B, C1RL, C2, C20orf204, C21orf91, C22orf15, C22orf46P, C2CD2, C2CD3, C2CD4A, C2CD5, C2orf15, C2orf72, C2orf76, C3orf52, C3orf80, C4orf33, C4orf36, C4orf46, C5orf15,
C5orf24, C5orf34, C5orf47, C5orf63, C6orf120, C6orf132, C6orf141, C6orf52, C6orf58, C6orf62, C6orf89, C7orf25, C7orf57, C8G, C8orf34, C8orf58, C8orf82, C8orf88, C9, C9orf152, C9orf72, C9orf85, CA11, CA12, CA14,
CA2, CA4, CA6, CA8, CAB39, CAB39L, CABCOCO1, CABIN1, CABP1, CACHD1, CACNA1G, CACNA1S, CACNA2D1, CACNA2D3, CACNB2, CACNB3, CACNG6, CACNG8, CACYBP, CADM1, CADM3, CADM4, CADPS, CADPS2, CAGE1,
CALB1, CALB2, CALCA, CALCR, CALD1, CALM1, CALM2, CALM3, CALML4, CALN1, CALR, CALR3, CALU, CALY, CAMK1D, CAMK2D, CAMK2G, CAMK2N1, CAMK2N2, CAMKMT, CAMLG, CAMP, CAMSAP2, CAMTA1, CAMTA2,
CAND1, CAND2, CANX, CAP1, CAPN1, CAPN14, CAPN5, CAPN6, CAPN7, CAPN8, CAPRIN1, CAPRIN2, CAPS2, CAPZA2, CARD10, CARD14, CARD19, CARHSP1, CARINH, CARMIL1, CARMIL2, CARMIL3, CARNMT1, CARS2, CARTPT,
CASC3, CASKIN2, CASP6, CASP7, CASP8, CASTOR3P, CASZ1, CATSPER4, CATSPERE, CATSPERZ, CAV1, CAV3, CAVIN1, CBFA2T2, CBFB, CBL, CBLL1, CBLN1, CBLN3, CBLN4, CBR4, CBX1, CBX2, CBX3, CBX4,
CBX5, CBX6, CBX8, CC2D1B, CC2D2B, CCBE1, CCDC102B, CCDC106, CCDC107, CCDC110, CCDC12, CCDC124, CCDC125, CCDC126, CCDC13, CCDC14, CCDC140, CCDC148, CCDC15, CCDC157, CCDC159, CCDC169, CCDC170, CCDC171, CCDC172,
CCDC174, CCDC175, CCDC177, CCDC183, CCDC184, CCDC185, CCDC186, CCDC192, CCDC24, CCDC25, CCDC3, CCDC33, CCDC38, CCDC40, CCDC57, CCDC6, CCDC61, CCDC68, CCDC69, CCDC7, CCDC77, CCDC8, CCDC82, CCDC83, CCDC85A,
CCDC85B, CCDC85C, CCDC87, CCDC88A, CCDC88C, CCDC90B, CCDC91, CCDC92, CCDC97, CCDC9B, CCER1, CCHCR1, CCL27, CCN1, CCN2, CCN3, CCNB1, CCND1, CCND2, CCNDBP1, CCNE1, CCNE2, CCNG1, CCNG2, CCNI,
CCNI2, CCNK, CCNL1, CCNL2, CCNO, CCNP, CCNT1, CCNT2, CCPG1, CCR3, CCRL2, CCT3, CCT4, CCT6A, CCT8, CD164, CD22, CD274, CD276, CD2BP2, CD300LG, CD320, CD44, CD46, CD55,
CD58, CD59, CD72, CD74, CD82, CD83, CD9, CD99, CDC123, CDC14A, CDC14B, CDC20, CDC20B, CDC25A, CDC25B, CDC25C, CDC37, CDC37L1, CDC40, CDC42, CDC42BPA, CDC42EP2, CDC42EP3, CDC42EP4, CDC42SE1,
CDC45, CDC50A, CDC5L, CDC73, CDCA7, CDCA7L, CDCP1, CDH1, CDH10, CDH2, CDH20, CDH22, CDH23, CDH24, CDH26, CDH5, CDH6, CDH8, CDHR1, CDHR3, CDIPT, CDK13, CDK18, CDK2AP1, CDK4,
CDK5, CDK5R1, CDK5R2, CDK5RAP1, CDK6, CDK8, CDK9, CDKL3, CDKN2A, CDKN2AIP, CDKN2B, CDKN2C, CDKN2D, CDKN3, CDR2L, CDS1, CDT1, CDV3, CDX1, CDX2, CDYL2, CEACAM19, CEACAM6, CEBPA, CEBPD,
CEBPG, CEBPZ, CEBPZOS, CECR2, CELF1, CELF3, CELF4, CELF6, CELSR1, CELSR3, CEMIP, CEND1, CENPA, CENPB, CENPE, CENPH, CENPQ, CENPS, CENPT, CENPU, CENPV, CENPW, CEP104, CEP131, CEP135,
CEP15, CEP170B, CEP19, CEP192, CEP350, CEP43, CEP55, CEP57, CEP57L1, CEP68, CEP76, CEP85L, CEP95, CEPT1, CER1, CERKL, CERS1, CERT1, CETN3, CFAP119, CFAP141, CFAP184, CFAP20, CFAP206, CFAP20DC,
CFAP210, CFAP221, CFAP251, CFAP263, CFAP276, CFAP298, CFAP298-TCP10L, CFAP300, CFAP410, CFAP45, CFAP46, CFAP52, CFAP54, CFAP68, CFAP73, CFAP91, CFAP92, CFAP96, CFAP97, CFAP97D1, CFAP99, CFL2, CGGBP1, CGN, CGNL1,
CGRRF1, CH25H, CHAC1, CHAC2, CHAD, CHAF1A, CHAMP1, CHAT, CHCHD3, CHCHD4, CHCHD6, CHCT1, CHD1, CHD1L, CHD3, CHD7, CHD9, CHDH, CHGB, CHI3L1, CHIC2, CHKA, CHMP1B, CHMP2A, CHMP4C,
CHMP5, CHN1, CHODL, CHP1, CHPF, CHPF2, CHPT1, CHRAC1, CHRD, CHRDL1, CHRM3, CHRM5, CHRNA1, CHRNA9, CHRNB2, CHRND, CHST10, CHST11, CHST12, CHST13, CHST14, CHST15, CHST2, CHST3, CHST4,
CHST6, CHST7, CHSY1, CHSY3, CHTF18, CHTF8, CHUK, CIAO1, CIAO2A, CIAO3, CIAPIN1, CIART, CIB2, CIC, CIDEA, CILK1, CIMAP1B, CIMIP1, CIMIP5, CINP, CIPC, CIRSR, CISD1, CISD2, CISD3,
CISH, CIT, CITED1, CITED2, CIZ1, CKAP4, CKB, CKLF, CKLF-CMTM1, CKS1B, CLCC1, CLCF1, CLCN2, CLCN3, CLCN4, CLDN1, CLDN12, CLDN16, CLDN19, CLDN2, CLDN23, CLDN4, CLDN6, CLDN9, CLDND1,
CLEC16A, CLEC4D, CLHC1, CLIC4, CLIC6, CLINT1, CLIP2, CLIP4, CLK1, CLK3, CLK4, CLMB, CLMP, CLN6, CLNK, CLOCK, CLP1, CLPB, CLPP, CLPSL2, CLPTM1L, CLSPN, CLSTN1, CLSTN2, CLSTN3,
CLTA, CLTB, CLTC, CLUH, CLVS1, CLVS2, CLYBL, CMAS, CMBL, CMC1, CMSS1, CMTR1, CMTR2, CMYA5, CNBD2, CNBP, CNGA1, CNIH1, CNIH3, CNIH4, CNMD, CNN2, CNN3, CNOT10, CNOT11,
CNOT12, CNOT2, CNOT6L, CNOT7, CNOT8, CNOT9, CNP, CNPPD1, CNPY4, CNR1, CNRIP1, CNST, CNTFR, CNTN1, CNTN4, CNTNAP1, CNTNAP2, CNTNAP4, CNTNAP5, CNTRL, CNTROB, COBL, COBLL1, COCH, COG2,
COG3, COL12A1, COL13A1, COL16A1, COL18A1, COL1A2, COL22A1, COL23A1, COL24A1, COL25A1, COL26A1, COL27A1, COL2A1, COL4A1, COL4A2, COL4A3, COL4A4, COL5A1, COL5A3, COL6A3, COL8A1, COL9A2, COL9A3, COLEC12, COLGALT1,
COLQ, COMMD1, COMMD2, COMMD3, COMMD3-BMI1, COMMD6, COMMD7, COMMD8, COMT, COMTD1, COPG2, COPS4, COPS7A, COPS7B, COPS8, COPZ1, COQ10A, COQ2, COQ3, COQ6, COQ8B, CORO1A, CORO1C, CORO2A, CORO2B,
CORO7, COTL1, COX14, COX15, COX16, COX17, COX20, COX5B, COX8A, COXFA4, COXFA4L2, CPAP, CPE, CPEB2, CPEB3, CPLANE1, CPLANE2, CPLX1, CPM, CPNE1, CPNE2, CPNE5, CPNE7, CPOX, CPPED1,
CPQ, CPSF1, CPSF2, CPSF3, CPSF6, CPVL, CPXM1, CPXM2, CR2, CRABP2, CRACD, CRACDL, CRACR2B, CRAMP1, CRB2, CRBN, CREB1, CREB3, CREB3L4, CREBL2, CREBRF, CREG2, CRELD1, CRELD2, CREM,
CRHR1, CRHR2, CRIM1, CRIP1, CRIP2, CRIP3, CRIPAK, CRIPTO, CRISP3, CRKL, CRLF3, CRLS1, CRMP1, CROCC, CROT, CRPPA, CRTAC1, CRTAP, CRYBA2, CRYBG1, CRYBG2, CRYBG3, CRYGN, CRYM, CS,
CSAD, CSF1, CSF2RB, CSGALNACT1, CSGALNACT2, CSK, CSKMT, CSMD1, CSMD2, CSMD3, CSNK1A1, CSNK1G1, CSNK1G2, CSNK1G3, CSNK2A1, CSNK2A2, CSPG4, CSRNP1, CSRNP2, CSRP1, CSRP2, CST6, CSTF1, CSTF2T, CSTPP1,
CT62, CTBP1, CTBP2, CTC1, CTCF, CTDP1, CTDSP1, CTDSP2, CTDSPL, CTDSPL2, CTF1, CTH, CTHRC1, CTIF, CTNNA2, CTNNAL1, CTNNB1, CTNNBIP1, CTNNBL1, CTNND2, CTPS1, CTSB, CTSC, CTSH, CTSZ,
CTTNBP2, CTTNBP2NL, CTU1, CTU2, CTXN2, CTXND1, CUEDC1, CUEDC2, CUL2, CUL3, CUL4A, CUL4B, CUL5, CUL7, CUL9, CUX1, CUX2, CUZD1, CWF19L1, CWF19L2, CX3CL1, CXCL12, CXCL14, CXCL2, CXCL5,
CXCR4, CXorf58, CXXC4, CYB561, CYB561D1, CYB5D1, CYB5D2, CYBA, CYBRD1, CYCS, CYGB, CYLD, CYP20A1, CYP24A1, CYP26A1, CYP26B1, CYP27C1, CYP2S1, CYP39A1, CYP3A43, CYP4B1, CYP4F11, CYP4F22, CYP4F3, CYP4F8,
CYP4V2, CYP51A1, CYP7B1, CYREN, CYSRT1, CYSTM1, CYTH1, CYTL1, CYYR1, CZIB, DAAM1, DAB2IP, DACH1, DAD1, DAGLB, DAP, DAP3, DAPK1, DAPK3, DARS1, DAZAP1, DAZL, DBNL, DBP, DBX1,
DBX2, DCAF1, DCAF11, DCAF16, DCAF17, DCAF5, DCAF6, DCAF8, DCBLD2, DCDC2, DCHS1, DCLK1, DCLK2, DCLK3, DCLRE1A, DCLRE1B, DCP1A, DCP1B, DCPH1, DCTN6, DCTPP1, DCUN1D2, DCUN1D3, DCXR, DDAH1,
DDC, DDHD2, DDIT3, DDIT4, DDR1, DDX18, DDX19A, DDX19B, DDX23, DDX25, DDX46, DDX47, DDX5, DDX50, DDX51, DDX54, DDX55, DDX59, DDX6, DDX60, DECR1, DECR2, DEDD, DEDD2, DEF8,
DEGS1, DEK, DELE1, DENND11, DENND1B, DENND2B, DENND4C, DENND5A, DENND5B, DENND6A, DENND6B, DENR, DEPDC1B, DERA, DERPC, DES, DEXI, DFFB, DGAT1, DGAT2, DGCR8, DGKE, DGKI, DGKK, DGKZ,
DGLUCY, DGUOK, DHCR24, DHDDS, DHDH, DHFR, DHRS12, DHRS13, DHRS3, DHRS4, DHTKD1, DHX30, DHX33, DHX36, DHX40, DHX8, DIAPH1, DIAPH2, DIAPH3, DIMT1, DIP2A, DIPK1B, DIPK2A, DISC1, DISP3,
DKK1, DLC1, DLD, DLEU1, DLG1, DLG2, DLG3, DLG4, DLG5, DLGAP1, DLGAP2, DLGAP3, DLGAP4, DLL1, DLL3, DLL4, DLST, DLX1, DLX2, DLX3, DLX4, DLX5, DLX6, DMAC2L, DMAP1,
DMGDH, DMKN, DMRT1, DMRT3, DMRTA1, DMRTA2, DMTF1, DMXL1, DMXL2, DNA2, DNAAF1, DNAAF10, DNAAF11, DNAAF5, DNAAF8, DNAAF9, DNAH10, DNAH11, DNAH14, DNAH2, DNAH3, DNAI1, DNAI3, DNAI4, DNAJA1,
DNAJA2, DNAJA3, DNAJA4, DNAJB1, DNAJB11, DNAJB14, DNAJB2, DNAJB5, DNAJB9, DNAJC1, DNAJC10, DNAJC11, DNAJC14, DNAJC16, DNAJC19, DNAJC2, DNAJC22, DNAJC25, DNAJC25-GNG10, DNAJC27, DNAJC28, DNAJC3, DNAJC5, DNAJC5B, DNAJC6,
DNAL1, DNASE1, DNASE1L2, DNASE2, DNER, DNLZ, DNM1, DNM1L, DNM3, DNMBP, DNMT1, DNMT3A, DNMT3B, DNPEP, DNPH1, DNTTIP1, DOC2B, DOCK10, DOCK11, DOCK2, DOCK3, DOCK4, DOCK5, DOCK7, DOCK8,
DOCK9, DOK1, DOK4, DOK5, DOK6, DOK7, DONSON, DOP1A, DOP1B, DORIP1, DPCD, DPF1, DPF2, DPF3, DPH1, DPH3, DPH5, DPH6, DPH7, DPP10, DPP3, DPP4, DPP7, DPP8, DPP9,
DPY19L1, DPY19L3, DPY19L4, DPY30, DPYD, DPYSL2, DPYSL4, DPYSL5, DR1, DRAM2, DRAP1, DRC10, DRC9, DRD1, DRD4, DRG1, DRG2, DRGX, DSC2, DSC3, DSCC1, DSG2, DSN1, DSP, DST,
DSTN, DTD1, DTD2, DTHD1, DTNA, DTNB, DTNBP1, DTWD1, DTWD2, DTX3L, DTX4, DUOX2, DUOXA2, DUS1L, DUSP1, DUSP10, DUSP13B, DUSP14, DUSP16, DUSP2, DUSP22, DUSP3, DUSP4, DUSP5, DUSP6,
DUSP8, DUT, DVL2, DVL3, DXO, DYDC1, DYNC1I1, DYNC1I2, DYNC1LI1, DYNC1LI2, DYNC2H1, DYNC2I2, DYNLL1, DYNLT2, DYNLT4, DYRK2, DYRK3, DYRK4, DYSF, DZIP1L, DZIP3, E2F1, E2F2, E2F3, E2F4,
E2F6, E2F7, E2F8, E4F1, EAF1, EARS2, EBAG9, EBF1, EBF2, EBF3, EBF4, EBPL, ECE1, ECEL1, ECH1, ECHDC1, ECHDC2, ECHDC3, ECI1, ECI2, ECRG4, ECSIT, ECT2L, EDA, EDC4,
EDEM1, EDEM2, EDEM3, EDF1, EDIL3, EDN1, EDNRA, EEA1, EEF1A1, EEF1AKMT1, EEF1AKMT2, EEF1AKMT4-ECE2, EEF1G, EEF2, EEF2K, EEFSEC, EEIG2, EEPD1, EFCAB11, EFCAB14, EFCAB7, EFCC1, EFEMP1, EFEMP2, EFHB,
EFHC1, EFL1, EFNA1, EFNA4, EFNA5, EFNB2, EFNB3, EFS, EGF, EGFLAM, EGFR, EGLN3, EGR1, EGR2, EGR3, EGR4, EHBP1, EHBP1L1, EHD2, EHD3, EHD4, EHF, EHHADH, EHMT1, EHMT2,
EID3, EIF1, EIF1AD, EIF1B, EIF2A, EIF2AK1, EIF2AK2, EIF2AK4, EIF2B1, EIF2B2, EIF2B3, EIF2B4, EIF2B5, EIF2D, EIF2S2, EIF2S3, EIF3A, EIF3B, EIF3F, EIF3G, EIF3J, EIF4A1, EIF4A2, EIF4A3, EIF4E1B,
EIF4E2, EIF4E3, EIF4EBP1, EIF4EBP3, EIF4ENIF1, EIF4G2, EIF4H, EIF5A2, EIF5B, EIPR1, ELAC1, ELAPOR1, ELAPOR2, ELAVL3, ELF1, ELF2, ELF3, ELFN2, ELK4, ELL2, ELL3, ELMOD1, ELMOD3, ELOA, ELOF1,
ELOVL1, ELOVL2, ELOVL5, ELOVL6, ELOVL7, ELP1, EMC1, EMC10, EMC2, EMC6, EMC7, EMC8, EMC9, EME2, EMG1, EMILIN2, EML2, EML5, EML6, EMP2, EMX1, EMX2, EN1, EN2, ENAH,
ENC1, ENDOU, ENKD1, ENO1, ENO4, ENOPH1, ENOX1, ENOX2, ENPP3, ENPP4, ENSA, ENTPD3, ENTPD5, ENTPD6, ENTPD7, ENTPD8, ENTR1, ENTREP1, ENTREP2, ENTREP3, ENY2, EOGT, EOMES, EP300, EPAS1,
EPB41, EPB41L1, EPB41L2, EPB41L3, EPB41L4A, EPB41L4B, EPB41L5, EPC2, EPCAM, EPHA1, EPHA2, EPHA3, EPHA5, EPHA6, EPHA7, EPHB1, EPHB3, EPHB4, EPHB6, EPHX1, EPHX2, EPHX3, EPHX4, EPN1, EPN2,
EPN3, EPOR, EPPK1, EPRS1, EPS15, EPS8, EPS8L1, EPSTI1, ERAP1, ERAP2, ERBB2, ERBB3, ERBB4, ERBIN, ERC2, ERCC1, ERCC3, ERCC4, ERCC6L2, ERCC8, EREG, ERFE, ERG, ERGIC1, ERGIC2,
ERGIC3, ERH, ERI2, ERI3, ERICH1, ERICH6, ERICH6B, ERLEC1, ERLIN2, ERLN, ERMARD, ERMP1, ERN1, ERN2, ERO1B, ERP27, ERVK3-1, ERVW-1, ESAM, ESF1, ESPL1, ESPN, ESR1, ESR2, ESRP1,
ESRP2, ESRRG, ESYT1, ESYT2, ETF1, ETFA, ETFDH, ETHE1, ETNK1, ETNK2, ETNPPL, ETS1, ETS2, ETV1, ETV3, ETV4, ETV5, ETV6, EVA1A, EVA1C, EVL, EVX1, EVX2, EXD1, EXD2,
EXD3, EXO1, EXO5, EXOC1L, EXOC2, EXOC3, EXOC3L1, EXOC3L4, EXOC5, EXOC7, EXOG, EXOSC10, EXOSC3, EXOSC4, EXOSC6, EXOSC9, EXT1, EXTL2, EXTL3, EYA1, EYA3, EZH2, EZR, F11R, F2RL1,
F7, F8, FA2H, FAAH, FABP5, FABP7, FADD, FADS2, FADS3, FAF1, FAHD1, FAM107A, FAM110B, FAM110C, FAM110D, FAM111A, FAM111B, FAM114A2, FAM117B, FAM120A, FAM120A2P, FAM120AOS, FAM120B, FAM124A, FAM131A,
FAM131C, FAM133A, FAM135B, FAM13A, FAM149B1, FAM151A, FAM151B, FAM161A, FAM162A, FAM162B, FAM163A, FAM167A, FAM168A, FAM169A, FAM171A2, FAM171B, FAM174B, FAM178B, FAM181B, FAM182B, FAM184B, FAM193B, FAM20B, FAM20C, FAM216A,
FAM218A, FAM219A, FAM221A, FAM222A, FAM222B, FAM227B, FAM228B, FAM229B, FAM234B, FAM237A, FAM237B, FAM241A, FAM241B, FAM3B, FAM3C, FAM43A, FAM43B, FAM47E, FAM53B, FAM53C, FAM76B, FAM78A, FAM78B, FAM81A, FAM8A1,
FAN1, FANCA, FANCB, FANCC, FANCE, FANCG, FANCI, FANCL, FANCM, FAR1, FAR2, FARP1, FARS2, FASN, FASTKD1, FASTKD3, FASTKD4, FASTKD5, FAT1, FAT4, FAXC, FBF1, FBLIM1, FBLL1, FBLN1,
FBLN2, FBN2, FBP1, FBRS, FBRSL1, FBXL13, FBXL14, FBXL16, FBXL17, FBXL18, FBXL20, FBXL7, FBXL8, FBXO10, FBXO11, FBXO15, FBXO17, FBXO21, FBXO22, FBXO25, FBXO27, FBXO28, FBXO32, FBXO34, FBXO36,
FBXO38, FBXO39, FBXO4, FBXO41, FBXO42, FBXO43, FBXO45, FBXO46, FBXO48, FBXO5, FBXW11, FBXW2, FBXW5, FBXW7, FBXW8, FCHO2, FCHSD2, FCRL6, FDPS, FDX1, FDXACB1, FDXR, FECH, FEM1B, FERD3L,
FERMT2, FERRY3, FEV, FEZ1, FEZ2, FEZF1, FEZF2, FFAR2, FFAR4, FGD3, FGD4, FGD6, FGF10, FGF11, FGF14, FGF19, FGF20, FGF4, FGF5, FGF9, FGFR1, FGFR1OP2, FGFR2, FGFR3, FGGY,
FH, FHDC1, FHIP2A, FHIT, FHL2, FHOD1, FIBCD1, FIBP, FICD, FIG4, FIGN, FIGNL1, FILIP1, FILIP1L, FIP1L1, FJX1, FKBP10, FKBP14, FKBP15, FKBP1A, FKBP1B, FKBP2, FKBP4, FKBP7, FLCN,
FLI1, FLII, FLNA, FLOT1, FLOT2, FLRT2, FLT1, FLT3, FLVCR1, FLYWCH1, FLYWCH2, FMC1, FMN1, FMN2, FMNL2, FMO1, FMO5, FN1, FNBP1, FNBP1L, FNBP4, FNDC3A, FNDC3B, FNDC8, FNIP1,
FNIP2, FOS, FOSL1, FOSL2, FOXA1, FOXA2, FOXB1, FOXB2, FOXC1, FOXC2, FOXD1, FOXD2, FOXD3, FOXE1, FOXF1, FOXF2, FOXG1, FOXI2, FOXJ1, FOXJ2, FOXJ3, FOXK2, FOXL1, FOXL2, FOXL2NB,
FOXN2, FOXN3, FOXO1, FOXO3, FOXP1, FOXP2, FOXP4, FOXQ1, FOXRED2, FPGS, FPGT, FPR1, FRA10AC1, FRAS1, FRAT1, FRAT2, FREM2, FREM3, FRG1, FRMD3, FRMD4B, FRMD5, FRMD6, FRMPD1, FRMPD4,
FRRS1, FRRS1L, FRS2, FRS3, FRY, FSD1L, FSIP2, FST, FSTL1, FSTL4, FTCD, FTCDNL1, FTH1, FTO, FTSJ1, FUCA2, FUNDC2, FUS, FUT4, FUT9, FUZ, FXN, FXR1, FXR2, FXYD3,
FXYD5, FXYD7, FYN, FYRD1, FYTTD1, FZD1, FZD10, FZD2, FZD4, FZD5, FZD6, FZD7, FZD8, FZD9, FZR1, G0S2, G2E3, G3BP2, GAA, GAB2, GABBR2, GABPB1, GABPB2, GABRA1, GABRA5,
GABRB2, GABRG2, GABRG3, GABRP, GABRQ, GAD2, GADD45B, GADD45G, GADD45GIP1, GADL1, GAL3ST1, GALC, GALNT1, GALNT10, GALNT11, GALNT12, GALNT13, GALNT16, GALNT17, GALNT18, GALNT3, GALNT4, GALNT7, GALR1, GALR2,
GALR3, GALT, GAN, GANAB, GANC, GAP43, GAPDH, GAPVD1, GAR1, GAREM1, GAREM2, GARRE1, GARS1, GAS1, GAS2, GAS2L1, GAS2L3, GAS7, GASK1A, GATA2, GATA3, GATA5, GATA6, GATAD1, GATAD2A,
GATC, GBA1, GBX1, GBX2, GCA, GCH1, GCLC, GCLM, GCM2, GCN1, GCNT1, GCNT2, GCSH, GDAP1, GDAP1L1, GDE1, GDF1, GDF10, GDF6, GDF7, GDNF, GDPD2, GDPD5, GDPGP1, GEM,
GEMIN2, GEMIN4, GEMIN5, GEMIN6, GEMIN7, GEMIN8, GEN1, GET4, GFI1, GFI1B, GFM1, GFM2, GFOD2, GFPT1, GFPT2, GFRA1, GFRA2, GFUS, GFY, GGA1, GGACT, GGCT, GGCX, GGH, GGN,
GGNBP2, GGPS1, GGT1, GGT7, GHITM, GHR, GHRHR, GHSR, GIGYF2, GIN1, GINS1, GIT1, GJA3, GJB2, GJB3, GJB6, GJC1, GJC3, GJD2, GK5, GLB1, GLB1L3, GLCCI1, GLDC, GLDN,
GLG1, GLI3, GLIPR1L1, GLIPR1L2, GLIPR2, GLIS1, GLIS3, GLMP, GLOD4, GLOD5, GLP1R, GLRA1, GLRA3, GLRB, GLRX3, GLS, GLT8D2, GLTP, GLUD1, GLUL, GLYATL1, GLYCTK, GLYR1, GMDS, GMFB,
GMPR, GNA13, GNA14, GNAI1, GNAI2, GNAL, GNAO1, GNAQ, GNAS, GNB1, GNB2, GNB4, GNG11, GNG12, GNG3, GNG5, GNG8, GNL3, GNL3L, GNPDA1, GNPDA2, GNPTG, GOLGA2, GOLGA5, GOLGA7B
